Relations of Homo sapiens ZSCAN18 in MSigDB transcription factor motif sets, through Pathway Commons

ZSCAN18 has its expression controlled by GATA1; STAT5A.